Organism: Homo sapiens
Source: Probes & Drugs

Targets (17):
- SMN1 (survival of motor neuron 1, telomeric): biochemical pActivity 4.45
- PTPN22 (protein tyrosine phosphatase non-receptor type 22): biochemical pActivity 4.37
- POLB (DNA polymerase beta): biochemical pActivity 4.4
- MAPT (microtubule associated protein tau): biochemical pActivity 5.05
- GLP1R (glucagon like peptide 1 receptor): cellular pActivity 5.26
- KMT2A (lysine methyltransferase 2A): biochemical pActivity 5.15
- L3MBTL1 (L3MBTL histone methyl-lysine binding protein 1): biochemical pActivity 4.4
- MEN1 (menin 1): biochemical pActivity 5.15
- FFP: biochemical pActivity 4.05
- ALDH1A1 (aldehyde dehydrogenase 1 family member A1): biochemical pActivity 5.2
- GPR35 (G protein-coupled receptor 35): biochemical pActivity 7.57; cellular pActivity 6.49
- MCL1 (MCL1 apoptosis regulator, BCL2 family member): biochemical pActivity 5.81
- PTPN7 (protein tyrosine phosphatase non-receptor type 7): biochemical pActivity 6.14
- MAPK1 (mitogen-activated protein kinase 1): biochemical pActivity 4.7
- HPGD (15-hydroxyprostaglandin dehydrogenase): biochemical pActivity 4.85
- RAB9A (RAB9A, member RAS oncogene family): biochemical pActivity 5.6
- PTPN12 (protein tyrosine phosphatase non-receptor type 12): biochemical pActivity 4.92

Compound: ML 145
